# IGF1 pathway

Organism: Mus musculus
Source: NCI-Nature Pathway Interaction Database, Enrichment Map gene sets
Note: members projected from human orthologs

Genes (29):
- Akt1 (Akt serine/threonine kinase 1)
- Bad (BCL2-associated agonist of cell death)
- Bcar1 (breast cancer anti-estrogen resistance 1)
- Crk (Crk proto-oncogene, adaptor protein)
- Crkl (Crk like proto-oncogene, adaptor protein)
- Grb10 (growth factor receptor bound protein 10)
- Grb2 (growth factor receptor bound protein 2)
- Hras (Hras proto-oncogene, GTPase)
- Igf1 (insulin-like growth factor 1)
- Igf1r (insulin-like growth factor I receptor)
- Irs1 (insulin receptor substrate 1)
- Irs2 (insulin receptor substrate 2)
- Nck2 (non-catalytic region of tyrosine kinase adaptor protein 2)
- Pdpk1 (3-phosphoinositide dependent protein kinase 1)
- Pik3ca (phosphatidylinositol-4,5-bisphosphate 3-kinase catalytic subunit alpha)
- Pik3r1 (phosphoinositide-3-kinase regulatory subunit 1)
- Prkcd (protein kinase C, delta)
- Prkcz (protein kinase C, zeta)
- Prkd1 (protein kinase D1)
- Ptk2 (PTK2 protein tyrosine kinase 2)
- Ptpn1 (protein tyrosine phosphatase, non-receptor type 1)
- Ptpn11 (protein tyrosine phosphatase, non-receptor type 11)
- Pxn (paxillin)
- Rack1 (receptor for activated C kinase 1)
- Raf1 (Raf1 proto-oncogene, serine/threonine kinase)
- Shc1 (src homology 2 domain-containing transforming protein C1)
- Sos1 (SOS Ras/Rac guanine nucleotide exchange factor 1)
- Ywhae (tyrosine 3-monooxygenase/tryptophan 5-monooxygenase activation protein, epsilon polypeptide)
- Ywhaz (tyrosine 3-monooxygenase/tryptophan 5-monooxygenase activation protein, zeta polypeptide)
